Organism: Homo sapiens
Source: Harmonizome dataset GeneRIF Biological Term Annotations
Set type: biological term
Association: gene-biological term associations from literature-supported statements describing functions of genes
Measurement: association by literature curation

Genes (8):
ATM, BRCA2, CHEK2, CYP19A1, MRE11, MTOR, NBN, RAD50

Set: replicationmediated
